hsa-miR-181a-2-3p
Homo sapiens, DIANA-TarBase v9

Targets supported by HITS-CLIP (517):
SCAF11, UBE2Q2, NFKB2, TNS1, AFDN, EFTUD2, MBTPS1, ZMYM2, GHITM, YY1AP1, RPL39, RBM27-POU4F3, H1-0, LRRC7, HERC2, LEPROT, ABCB7, RAB2A, FLOT2, APIP, DNAJB5, LCA5, TMEM131, MAGI1, NIPSNAP1,
ERGIC3, FRAS1, ITGA6, CASP7, SEPTIN7, L1CAM, C3orf70, ABCA1, ZNF804A, GATAD2B, ATP13A1, MMP1, HERC1, PICALM, GNAI3, PPIL1, SLC38A7, PGRMC1, ZBTB41, PLS3, RNF130, RIMS2, NIPA1, FBXO3, CDC42SE2,
CLSTN1, CTNNAL1, RPL17, OLA1, LIN54, SCG2, NCOR1, STRN4, DUSP18, OXR1, APH1A, ENSG00000241489, BACH2, BLTP1, TNPO2, SLC4A7, ZMYM3, TMEM214, ENSG00000291313, RBM8A, WDR6, MMGT1, GALNT16, PABPN1, EID1,
DNAJC25, ECH1, MAMLD1, UBE2R2, EIF4G3, CEP55, MYOM3, SOX11, FLII, PLPPR4, ZNF470, HAT1, MAPKBP1, CLIP1, KBTBD2, OSTC, SYNE1, MARCHF6, RAD21, ACVR2B, COPS8, PPP2CB, PRKAG2, HMGN3, IDS,
TEAD1, RAB21, PARD3, PIKFYVE, ELMOD1, ANKHD1-EIF4EBP3, ZC3HAV1, ROCK2, PDGFRA, GSPT1, SERINC1, TMF1, HIVEP2, BMP2K, TCP1, CAMTA2, SETD2, TMEM108, EIF2AK3, ENSG00000284431, NRXN2, SMURF2, MAP4K4, NOL4L, TARS1,
ZNF516, TRIM24, SMARCC2, RAD17, JMY, ANXA3, AAK1, SEC61A2, FBXL20, SLF1, HGSNAT, FAT4, PKD1, SKP1, PLXNA4, TET3, MAPRE3, YIPF5, MAPK14, NEXMIF, NUP214, ATL2, BRD10, DMXL1, NT5DC2,
ADSL, GALNT1, PDIA3, SMAD2, PDE4D, USP27X, ABI3BP, ACVR2A, WDR77, NUDCD2, APC2, POP4, FBXO28, IP6K1, SPEN, TBCCD1, LMTK2, TIPARP, ZFP36L2, SLC37A2, NRAS, RFTN1, CACTIN, ELK4, ZYG11B,
VPS8, STRAP, XPOT, IRS1, CMIP, PPIP5K2, STK17B, GPN2, ARHGEF3, PALM2AKAP2, PTPRG, CCT7, ARHGEF11, MLLT10, HP1BP3, SLC39A14, HIF1AN, ENSG00000289720, COL5A1, LSM14A, ATP11B, TNS2, CBL, CCND2, ZFAND5,
MAGI3, SEC61A1, SBNO2, TENM3, HERC4, ENSG00000285238, NEDD1, NELL2, FANCI, ADAMTS9, CDC73, TRIO, SLC22A5, COPS6, ABLIM3, GID4, CENPB, SLIT1, SSBP2, LOXL2, EPRS1, HS3ST4, GTF2I, ZZEF1, ESF1,
YME1L1, H4C12, PELI2, CAND1, KIF5A, DNM1L, DESI2, NEMF, VIRMA, GSK3B, MYRF, ZCCHC10, MBNL1, CHERP, SMIM3, FHIP2A, KIFAP3, NCAPD2, ENSG00000203546, FNDC3B, SOBP, DHX29, CHTOP, DNAJC8, IPMK,
PSMD13, PPP3CB, SIN3B, SLC39A13, VPS41, VCPIP1, RSC1A1, ZNF407, UCKL1, S1PR3, KLF7, NOTCH3, CELSR3, CASK, ENSG00000285542, TTC3, SCAPER, PGGT1B, UQCRC2, MMD, CPD, ENAH, NLGN1, PPIG, PPP2R5E,
EFHD2, PHLPP1, KDM3B, APAF1, USP33, CDK6, DCHS1, STARD13, SLC46A1, PTBP2, PIGK, LARP4, ACTR2, ARFGEF3, SEC24C, STK24, GGNBP2, PRICKLE2, NNT, DHX36, VPS36, RNF180, SND1, LPGAT1, GINM1,
PRPF6, EIF5A2, NDFIP1, TNRC6C, TCF7L2, GTF3A, POLB, ARID4A, SYNJ1, BCL2L2-PABPN1, DTL, CITED2, SUSD6, CHST10, ZBTB16, LRPAP1, WWP1, ATP6V0A1, PREP, LATS1, SLC46A3, MPDZ, ANPEP, ZNF423, OTUD5,
AKIRIN2, CTNND1, TNS3, INTS6L, CTTNBP2, VDAC1, NSF, PALMD, MPP1, RBM27, ZBTB1, PLXND1, MEST, SCYL2, OGA, RCC1, PTPRJ, B3GAT1, ING3, ITGAV, NCEH1, GON4L, SYNRG, HAS2, E2F3,
ADAM10, CCDC80, RUNX1T1, ERCC8, UBE2D4, RPS6KA3, RCOR1, CTNNBIP1, MOB3A, NUP160, ZC3H15, TM9SF2, ZNF521, TM9SF3, MYOM2, SH2B1, MYO6, GIT2, AFF2, CCNT2, UBE2G1, ENSG00000261582, CAV1, UBE2V2, GOSR1,
RABGAP1, RICTOR, GLG1, ENSG00000272772, NECAB1, SULF2, ABL2, RNF145, ASXL3, DEPDC1, HMGXB4, PRKDC, ZBTB34, SHOC2, LRIG2, MCTS1, PRNP, DENND4C, VIM, PIGA, TPR, KIF1C, ZNF84, RALGAPB, CEMIP,
PPAT, INTS8, APEH, NRXN3, NRP1, UVRAG, TXNDC15, UBR2, IARS2, PHLDB2, ZFYVE16, EPS15, TMEM170B, KDM1A, RPL12, ISY1, BTBD8, FZD2, NKAIN2, CCNC, CD109, HLA-C, SMAD5, DLC1, MAP3K2,
TNKS, ADAMTSL3, ATN1, INTS7, P2RY1, ST8SIA2, TSR1, MYOF, PAG1, ZBTB20, LEF1, DYNLL2, HEATR5A, CHIC1, PGRMC2, CNTNAP5, MAGI2, EIF6, NUFIP2, WNT2B, LRCH1, LOX, KLHL29, RHOB, AKAP6,
PTPRO, TTN, ETS1, YTHDC1, NCAM1, TTC17, TMEM209, SRGAP2, CDC42BPA, TOP2B, MELK, NRIP1, SMAD9, ANKHD1, SALL1, ISY1-RAB43, DNAJB9, UBXN1, CLASP1, CDH2, CARMIL1, ARG2, YEATS2, CIB1, TMEM169,
ENSG00000285130, KPNA6, SYT11, ARNT2, KPTN, UHRF2, TKT, SNTB2, GK5, PRUNE1, HNRNPLL, TATDN3, PBX1, RASAL2, DNAAF9, PLXNA2, MATR3, TBC1D22B, DMD, TANK, KANK1, SERPINE1, PPP2R2D, MTX3, BICRAL,
FERMT2, SPARC, NALF1, LRP2, KCTD6, WDR33, SBNO1, PTAR1, RALGPS2, KIAA0232, DNER, TMX2-CTNND1, NFAT5, MDM4, STK40, ACTR3, SHPRH

Targets supported by HITS-CLIP, PAR-CLIP (183):
TOP2A, FBXW7, PRDX3, CCT5, NBEA, DDX42, TAF5L, TNRC6B, TMED2, BIRC6, IARS1, ZDHHC20, DYRK1A, NPEPPS, LRRC8A, TBR1, TMCC1, KIF5B, SLC19A2, ATXN7L3, LTBP1, FBXO30, SP1, NASP, COASY,
PLRG1, PSMC4, CELF1, PDHX, KLC2, CENPF, DST, AIMP1, MTDH, AKAP9, HNRNPH3, IGF2R, SMG7, AGPAT1, CNOT6, PPP6C, DDI2, CPSF2, PACS1, SPAG9, PXN, ANKRD12, EAF1, THUMPD1, USP19,
POLR1B, KDM2A, ZFHX3, ZBED6, CNOT1, CRIM1, DHX8, TAOK1, NSD2, TAOK3, FBXW5, PSMD14, PMEPA1, SREBF2, DENND4A, SYT1, GAPDH, CHD4, ADNP2, MCM6, RPS8, ARPP19, KPNB1, MAP2K4, NARS1,
SYPL1, HECTD4, KMT2C, UBE2E1, PEG10, FN1, SEC23A, DLG5, BBX, UBE2Z, ZDHHC5, SMG5, ILF3, LRRC8D, PKM, PIGT, NDUFS4, TMEM64, HNRNPA2B1, GTF2A1, ZFHX4, DAG1, NUMB, DYNLRB1, ACLY,
TNPO1, LCOR, SRRM2, TRIM28, CAD, FRS2, ATF6, DNAJC3, HNRNPD, THBS1, NBEAL2, GARRE1, TAX1BP1, EIF4G2, THRAP3, TRAM1, PPP2R2A, MAPRE1, NUMA1, UBR5, SLC25A38, MAP1B, BAG6, BLTP3A, GDI1,
YWHAE, EIF4G1, FNBP1L, UQCC2, SCAMP1, RPL17-C18orf32, SLC38A1, PIGO, YOD1, DUSP16, SRSF5, EXOC8, AUP1, GBF1, AKAP13, COL1A1, CREBBP, SIPA1L1, PCBP2, RFK, ELF2, HUWE1, KLHL15, OXA1L, DDX3X,
SPTBN1, HNRNPDL, U2AF2, PPP1CB, PPP3CA, CLTC, MIER3, EEF1A2, ZBTB5, FLNA, SEC31A, GBA1, KDM5B, FBXO11, FBXO42, NDUFA12, NEDD4L, LRP6, BTBD7, SLC20A1, LARP1, ASH1L, ITGA5, CBX5, UBAP2L,
GLCCI1, SMG1, RAPGEF2, SLC2A1, MARS1, FBN1, ETNK1, NACC1

Targets supported by HITS-CLIP, PAR-CLIP, qCLASH (2):
CCND1 PLK2

Targets supported by HITS-CLIP, qCLASH (2):
- RHOBTB3 (Rho related BTB domain containing 3)
- IREB2 (iron responsive element binding protein 2)

Targets supported by PAR-CLIP (981):
AARS1, ABCC10, ABCC3, ABHD2, ABRACL, ACAP2, ACBD3, ACBD4, ACTA2, ACTB, ACTG1, ACTN1, ACTN4, ADAM9, ADD1, ADGRA3, ADGRG6, ADGRL1, AEBP2, AFAP1, AFF4, AGAP1, AGO2, AGO3, AHCY,
AHCYL1, AHSA1, AKAP1, AKAP12, ALDH1A3, ALG8, ALKBH5, ALYREF, AMMECR1, ANAPC15, ANKRD10, ANKRD11, ANKRD27, ANKRD52, ANP32A, ANP32B, ANTXR1, AP1G1, AP3D1, APBB2, APEX1, AREG, ARFGEF1, ARFGEF2, ARHGAP15,
ARHGAP29, ARHGAP31, ARHGAP9, ARHGDIA, ARHGEF19, ARID1A, ARID2, ARIH2, ARL6IP1, ARL8A, ARPC4, ARRDC3, ASPH, ATG9A, ATOSA, ATP13A3, ATP1A1, ATP1A3, ATP2A2, ATP2B4, ATP5F1A, ATP6V0E2, ATP6V1G1, ATXN2L, AXIN1,
B3GNT5, B4GALNT1, B4GALT1, BABAM2, BACE1, BAG3, BAG4, BAHD1, BASP1, BAZ2A, BCAR3, BCAS3, BCL11B, BCL2L12, BCL9, BCL9L, BCOR, BICD2, BICRA, BLTP2, BLTP3B, BMPR2, BMS1, BPGM, BRD2,
BRD3, BTAF1, BTBD1, C11orf58, C15orf61, C17orf75, C2CD2L, CA10, CABIN1, CADM4, CALR, CALU, CAMSAP1, CAMSAP3, CANX, CAP1, CAPRIN1, CAPZB, CARNMT1, CASP8AP2, CBFA2T2, CBX1, CBX7, CCDC6, CCNB1,
CCNDBP1, CCNL2, CCNT1, CCT2, CD44, CD63, CD9, CDC42BPB, CDC42SE1, CDCP1, CDH1, CDK1, CDK11B, CDK2AP1, CDK5R1, CDKN1A, CENPO, CEP250, CEP57, CEP76, CERS2, CGN, CHCHD2, CHD7, CHD8,
CHP1, CHSY1, CIC, CIT, CKAP2L, CKAP5, CLCC1, CLK1, CLOCK, CLUH, CNOT9, CNP, CNPY2, COLEC12, COMMD7, CPAP, CPEB2, CPNE1, CPSF6, CPSF7, CRK, CSK, CSNK2A1, CSRNP1, CTBP1,
CTBP2, CTC1, CTNNA1, CTNNB1, CXADR, CXXC5, CYB561, CYP2S1, DAB2, DAZAP1, DCAF13, DCAF7, DCK, DCTN5, DDB1, DDOST, DDR1, DDX21, DDX23, DDX39A, DDX39B, DDX5, DEDD, DENND11, DENND4B,
DENND5A, DGAT1, DHCR24, DHCR7, DHX30, DHX33, DHX38, DIDO1, DKC1, DMKN, DNAJB1, DNAJB11, DNAJB2, DNAJC11, DNAJC2, DNAJC7, DNM2, DNMBP, DNMT1, DNPEP, DOLK, DOLPP1, DPP8, DSP, DSTYK,
DTNB, DUSP22, DUSP3, DVL1, DYNC2I2, DYNLL1, DYNLT3, DYRK2, DZANK1, E2F4, EBNA1BP2, ECE1, ECPAS, EDARADD, EDRF1, EEF1A1, EEF2, EEIG1, EFNA1, EGFR, EGR1, EHD1, EI24, EIF3B, EIF3E,
EIF3G, EIF3I, EIF3M, EIF4A2, EIF4A3, EIF4E2, EIF5, ELF1, ELK1, ELOVL5, EMC10, EMC3, EMP2, ENO1, ENSG00000260272, ENSG00000260836, ENSG00000284292, EP300, EPC2, EPHA2, ERBB2, ERBB3, ERLIN1, ERLIN2, ESD,
ESYT1, EXPH5, EZR, FADS2, FAM120A, FAM168B, FAM193A, FAM91A1, FAR1, FASN, FAT1, FBRS, FBXO45, FEM1B, FGF18, FGFRL1, FHOD1, FHOD3, FIGNL1, FKBP9, FLAD1, FLNB, FNDC3A, FOSL2, FOXA1,
FOXJ3, FOXK1, FOXK2, FOXN2, FOXO3, FSTL5, FUS, FXR2, G3BP2, G6PD, GALNT10, GANAB, GAPVD1, GAREM2, GARS1, GART, GAS2L1, GATAD2A, GCLC, GET4, GGA1, GGA2, GLO1, GMPS, GNA13,
GNAS, GNB1, GNB2, GNL3L, GOLGA3, GOLGA7, GPATCH2L, GPBP1, GPI, GPRC5A, GRB10, GRK2, GRWD1, GSDMA, GSDME, GSK3A, GTF2B, GTPBP3, GUCD1, H2AX, H3-3B, H3-5, H3C1, HAUS2, HCFC1,
HDAC2, HDGF, HELZ2, HIPK2, HIRA, HIVEP1, HK2, HLTF, HMCES, HMG20A, HNRNPH1, HNRNPK, HNRNPL, HNRNPUL1, HOMEZ, HOXA3, HOXC6, HSBP1, HSD17B10, HSD17B12, HSF1, HSP90AB1, HSP90B1, HSPA2, HSPA4,
HSPA5, HSPA8, HSPB1, HSPG2, HTT, HYPK, ICMT, IDH3A, IL34, ILRUN, IMP4, IMPDH2, INPPL1, INSIG1, INTS1, IPO5, IPO7, IPPK, IRF2BPL, ISOC2, ITGA2, ITGB4, ITGB8, ITPR3, JAG1,
JAK2, JMJD1C, JMJD6, JUN, KANSL1, KAT2A, KAT5, KAT6A, KAT6B, KCTD1, KDM4C, KHDRBS1, KIAA2013, KIDINS220, KIF22, KIF4A, KIRREL1, KLB, KLF3, KLF4, KLHL11, KLHL26, KLHL9, KMT2A, KMT2B,
KMT2D, KMT5B, KPNA1, KPNA2, KPNA3, KRAS, KRI1, KRR1, KRT10, KRT18, KRT7, LAD1, LAMA3, LAMA5, LAMB2, LAMB3, LAMC2, LAMTOR3, LARGE2, LARP7, LASP1, LCK, LCMT1, LCMT2, LDHA,
LDHB, LDLR, LEMD3, LEO1, LGR4, LLGL2, LMNA, LMNB2, LOC112694756, LOC128125822, LPIN1, LRP1, LRP10, LRP5, LSM2, LSR, LZTS2, MACF1, MADD, MAF1, MAFF, MANBAL, MANF, MAP2K1, MAP3K7,
MAP7D1, MAPK6, MAPK7, MAPKAPK5, MARS2, MAS1, MAST2, MAZ, MBOAT7, MCM5, MCMBP, MED13, MED13L, MEF2D, MEGF8, MEGF9, MFAP3, MGA, MIB1, MIDN, MIER1, MIS12, MITF, MKI67, MKNK2,
MLEC, MLLT6, MLXIP, MOGS, MORF4L1, MOSPD3, MPDU1, MPHOSPH10, MPZL1, MRPL10, MRPL24, MRPL44, MRPL47, MRPL50, MRPS33, MRPS7, MRRF, MSL1, MSN, MTCH1, MTCL2, MTFR1, MTPAP, MUC1, MUC5B,
MYCBP, MYH10, MYH9, MYL6, MYPOP, NAA50, NADK, NAP1L4, NCKAP1, NCOA4, NCSTN, NDUFB10, NDUFB9, NDUFS2, NDUFS3, NELFCD, NET1, NEURL4, NF2, NFATC3, NFE2L2, NFKB1, NFKBIA, NIBAN2, NIP7,
NKIRAS2, NKRF, NLGN2, NMT1, NOB1, NOLC1, NOMO1, NOP14, NPLOC4, NPRL2, NR2C2, NR2F2, NRBP1, NSD1, NUAK2, NUCKS1, NUCLEOLIN, NUDT21, NUP188, NUP210, NUP62, OAZ2, OSBP2, OSBPL11, OSGIN1,
OTUD3, OTUD7B, PACSIN2, PAF1, PAFAH1B2, PALB2, PALLD, PANX1, PAPOLG, PAQR7, PARK7, PCBP1, PCF11, PCGF1, PCMT1, PCNX3, PCSK7, PDIA6, PER1, PES1, PEX14, PFKL, PGAM1, PHB1, PHB2,
PHETA2, PHGDH, PHLPP2, PI4KA, PI4KB, PIEZO1, PIGS, PIGW, PIK3R1, PIP4P2, PIP5K1A, PKN1, PLAG1, PLAGL2, PLCB3, PLEC, PLSCR3, PNISR, PNN, PODXL, POGZ, POLD1, POLR1F, POLR3C, POMP,
POMT2, POR, POU2F1, PPIB, PPM1B, PPM1G, PPP1CA, PPP2CA, PPP2R1A, PPP3R1, PPP4R2, PPP4R3A, PPP4R3B, PPT2, PPWD1, PRCC, PRCP, PRDX5, PRPF19, PRPF3, PRPF8, PRR12, PRRC2A, PRRC2B, PRRC2C,
PSMA7, PSMB2, PSMC2, PSMC3, PSMD2, PSMD7, PSME4, PTEN, PTPRF, PUM1, PUM2, QKI, RAB1B, RAB5B, RAB5C, RAD23B, RAD54L2, RALA, RAN, RANBP2, RAPGEF6, RARG, RARS1, RASSF3, RBBP4,
RBBP6, RBBP8, RBM14, RBM15, RBM15B, RBM23, RBM25, RBM39, RBM7, RC3H1, RC3H2, RELA, RERE, RETREG2, REXO4, RFC3, RFX7, RGP1, RHBDF1, RHOV, RHPN2, RIMS3, RLF, RLIM, RNF10,
RNF103, RNF122, RNF139, RNF213, RNF31, RNF4, RNF40, RNF44, RNPS1, ROBO1, RPL3, RPL35A, RPL37A, RPL7L1, RPLP2, RPN1, RPRD1B, RPRD2, RPS11, RPS14, RPS16, RPS6KB1, RXRB, SACK1G, SACS,
SAMD4A, SAMD4B, SAR1A, SAR1B, SASH1, SATB2, SBF2, SCAMP2, SCARB1, SCN5A, SCO2, SCRIB, SCRN1, SEL1L, SELENBP1, SELENOT, SEMA6B, SEMA7A, SENP3, SENP5, SERBP1, SERPINB5, SERTAD1, SESN2, SESN3,
SETD1A, SETD5, SF3A3, SF3B1, SGMS1, SH2B3, SH3BP4, SH3RF1, SHB, SHISA9, SHKBP1, SIGMAR1, SIN3A, SIPA1L3, SLC16A3, SLC25A25, SLC25A6, SLC26A6, SLC31A1, SLC35H1, SLC38A2, SLC3A2, SLC7A14, SMARCD1, SMARCD2,
SMC1A, SMC4, SMNDC1, SNRNP200, SNRNP70, SNRPG, SOCS4, SOCS7, SOD2, SON, SOX12, SOX4, SPAG7, SPAST, SPCS1, SPECC1, SPIN3, SPINT1, SPTAN1, SRCAP, SREBF1, SRF, SRRT, SRSF10, SS18,
SS18L1, SSR1, ST13, STAG2, STAM, STARD9, STAT1, STIP1, STK35, STOML2, STT3A, STXBP1, SUCO, SUPT5H, SUPT6H, SUV39H2, SYNE2, SYTL5, SZRD1, SZT2, TAB2, TAF13, TAF3, TAF6L, TAGLN2,
TAPBP, TARDBP, TBC1D15, TBCC, TCEA3, TFCP2, TFIP11, TGM2, TIAL1, TICRR, TLE1, TLN1, TM7SF3, TMED10, TMED7, TMED8, TMED9, TMEM127, TMEM201, TMEM248, TMEM258, TMEM265, TMEM41A, TMEM87A, TMEM97,
TNFRSF10B, TNFRSF10D, TNK2, TNRC18, TNRC6A, TOMM40, TOP1, TOR1B, TOX4, TP53I11, TPD52L2, TPP1, TRAPPC10, TRIB1, TRIM36, TRIM41, TRMT6, TRNAU1AP, TSLIG3A, TSLIG3B, TSPYL1, TSR2, TSSC4, TUBA1B, TUBA1C,
TUBB, TUBB4B, TUBGCP2, TUBGCP5, TUFM, TULP4, TXLNA, TXN2, TXNDC12, TYRO3, UBA1, UBAP1, UBE2D3, UBE2E3, UBE2N, UBE3C, UBFD1, UBR3, UBR4, UBTF, UCHL1, UCK2, UEVLD, UHMK1, ULK1,
ULK3, UPF1, UQCRC1, UQCRHL, URB1, URB2, USP11, USP14, USP31, USP34, USP5, VARS1, VCAN, VCF1, VCL, VCP, VEGFA, VEZT, VPS18, VPS28, VPS35, VPS37A, VPS39, VTI1A, VWA8,
WAPL, WASF2, WASHC5, WDR1, WDR26, WDR36, WDR44, WDR45B, WDR82, WDTC1, WIPI2, WNK1, WSB2, XAB2, XPO1, XPO7, XPR1, XRCC5, XRCC6, YAP1, YARS1, YEATS4, YTHDF2, YTHDF3, YWHAB,
ZBTB11, ZBTB38, ZBTB39, ZBTB6, ZC3H12C, ZC3H13, ZC3H4, ZC3H7B, ZDHHC16, ZDHHC18, ZDHHC9, ZFP91, ZHX1, ZKSCAN1, ZMYND19, ZNF121, ZNF264, ZNF281, ZNF292, ZNF326, ZNF460, ZNF609, ZNF622, ZNF629, ZNF692,
ZNF726, ZNF827, ZNFX1, ZP3, ZRANB2, ZYX

Targets supported by PAR-CLIP, qCLASH (4):
- RBMS1 (RNA binding motif single stranded interacting protein 1)
- GPAA1 (glycosylphosphatidylinositol anchor attachment 1)
- ATP5MC3 (ATP synthase membrane subunit c locus 3)
- HNRNPA1 (heterogeneous nuclear ribonucleoprotein A1)

Targets supported by qCLASH (13):
- SMARCC1 (SWI/SNF related BAF chromatin remodeling complex subunit C1)
- NUTM2D (NUT family member 2D)
- KLF6 (KLF transcription factor 6)
- DYNLT1 (dynein light chain Tctex-type 1)
- PABPC1 (poly(A) binding protein cytoplasmic 1)
- VAT1L (vesicle amine transport 1 like)
- SSH1 (slingshot protein phosphatase 1)
- CKS1B (CDC28 protein kinase regulatory subunit 1B)
- EIF4B (eukaryotic translation initiation factor 4B)
- H2BC8 (H2B clustered histone 8)
- PLA2R1 (phospholipase A2 receptor 1)
- EIF4EBP2 (eukaryotic translation initiation factor 4E binding protein 2)
- TMEM256-PLSCR3 (TMEM256-PLSCR3 readthrough (NMD candidate))
